UBE2B
Homo sapiens, miEAA, NPInter mature

microRNAs (130):
hsa-miR-103a-2-5p, hsa-miR-106a-3p, hsa-miR-106b-3p, hsa-miR-107, hsa-miR-10b-3p, hsa-miR-1184, hsa-miR-1185-5p, hsa-miR-1228-3p, hsa-miR-1265, hsa-miR-1271-5p, hsa-miR-1283, hsa-miR-1301-3p, hsa-miR-1305, hsa-miR-130b-3p, hsa-miR-144-3p, hsa-miR-1470, hsa-miR-1537-3p, hsa-miR-15a-3p, hsa-miR-15b-3p, hsa-miR-16-1-3p, hsa-miR-17-3p, hsa-miR-182-3p, hsa-miR-190a-5p, hsa-miR-190b-5p, hsa-miR-195-3p,
hsa-miR-200b-3p, hsa-miR-200c-3p, hsa-miR-205-3p, hsa-miR-20a-3p, hsa-miR-20b-3p, hsa-miR-21-3p, hsa-miR-218-2-3p, hsa-miR-22-3p, hsa-miR-221-3p, hsa-miR-26a-1-3p, hsa-miR-26a-2-3p, hsa-miR-298, hsa-miR-29b-1-5p, hsa-miR-300, hsa-miR-301a-3p, hsa-miR-302a-3p, hsa-miR-302b-3p, hsa-miR-302c-3p, hsa-miR-302d-3p, hsa-miR-302e, hsa-miR-3120-3p, hsa-miR-3128, hsa-miR-3143, hsa-miR-3148, hsa-miR-3163,
hsa-miR-3182, hsa-miR-3201, hsa-miR-329-3p, hsa-miR-335-3p, hsa-miR-33a-3p, hsa-miR-362-3p, hsa-miR-371a-3p, hsa-miR-372-3p, hsa-miR-373-3p, hsa-miR-377-3p, hsa-miR-381-3p, hsa-miR-424-3p, hsa-miR-4253, hsa-miR-4277, hsa-miR-4282, hsa-miR-429, hsa-miR-432-3p, hsa-miR-4328, hsa-miR-455-3p, hsa-miR-466, hsa-miR-491-3p, hsa-miR-495-3p, hsa-miR-497-3p, hsa-miR-508-3p, hsa-miR-513a-3p,
hsa-miR-517-5p, hsa-miR-519c-3p, hsa-miR-519d-3p, hsa-miR-520a-3p, hsa-miR-520b-3p, hsa-miR-520c-3p, hsa-miR-520d-3p, hsa-miR-520e-3p, hsa-miR-524-3p, hsa-miR-526b-3p, hsa-miR-532-3p, hsa-miR-543, hsa-miR-545-3p, hsa-miR-548a-3p, hsa-miR-548a-5p, hsa-miR-548b-3p, hsa-miR-548c-3p, hsa-miR-548d-3p, hsa-miR-548e-3p, hsa-miR-548f-3p, hsa-miR-548g-3p, hsa-miR-548h-5p, hsa-miR-548i, hsa-miR-548j-5p, hsa-miR-548k,
hsa-miR-548l, hsa-miR-548m, hsa-miR-548w, hsa-miR-551b-3p, hsa-miR-556-3p, hsa-miR-559, hsa-miR-568, hsa-miR-570-3p, hsa-miR-571, hsa-miR-582-3p, hsa-miR-584-5p, hsa-miR-590-3p, hsa-miR-607, hsa-miR-612, hsa-miR-616-3p, hsa-miR-630, hsa-miR-642a-5p, hsa-miR-655-3p, hsa-miR-656-3p, hsa-miR-664a-3p, hsa-miR-6838-5p, hsa-miR-7-1-3p, hsa-miR-7-2-3p, hsa-miR-759, hsa-miR-767-3p,
hsa-miR-875-3p, hsa-miR-890, hsa-miR-93-3p, hsa-miR-935, hsa-miR-96-3p
